ZNF639 (zinc finger protein 639)
Homo sapiens, ChEA3, ReMap ChIP-seq library

Content: genes near the strongest ChIP-seq peaks of the factor, merged over experiments

Putative targets (1446):
ADAMTS14 BHLHE40-AS1 BHLHE40 RNU6-560P DLGAP1-AS2 LAPTM5 ZMYND8 DLGAP1-AS1 LINC02367 LINC01816 UBE2M MZF1-AS1 PDIK1L MALAT1 CHMP2A CLCN6 MTHFR RN7SL862P STAT5A IRF1 MIR6807 TXNDC2 ATP5F1D MIR3188 PCBP1-AS1
JUND MIDN MSL1 CBARP TRIM28 RNA5SP449 OAZ1 TBX6 PPP4C RN7SL525P JSRP1 CUTA PHF1 SYNGAP1 MIR4420 SSBP4 MZF1 PTP4A2 GATAD2A NEAT1 RNU4ATAC17P MIR6855 MAZ LINC01768 CIRBP
YPEL3 GLI4 MINCR ZBTB45 CASC3 TMUB1 FASTK AGAP3 KHK MIR4321 PPP1R35 EMILIN1 PRRT2 AMH UBL4A RNU7-181P CIRBP-AS1 MAD2L1BP GTPBP2 WDR46 PFDN6 ALDOA MIR6834 MIR6873 HEMGN
SKIDA1 MAN2A2 SLC10A3 MIR5194 GASAL1 IRF2BP2 CTDSP1 IQCN RN7SL697P OST4 CYSRT1 RNF208 SUSD1 KIF22 LINC00656 CCDC57 FOSL1 RNF224 EHBP1L1 RGL2 MLLT10 MIR1908 FAM89B RNU6-1283P ISYNA1
ANP32B DGAT1 PAGR1 B3GALT4 FKBP2 LRRC61 SLC34A3 LAGE3 ZNF696 ST3GAL2 ACTR3C MIR26B RNA5SP478 ZNRD2 ZNRD2-DT TBL3 NOXO1 GFER CDK5 VEGFB LUADT1 ZNF367 PPP1R14B CYB561 MIR612
C11orf68 TAF10 DRAP1 DNAJC4 NR1D1 SPACDR SCRT1 MIR6848 SPEN TUBB4B SLC4A2 CYRIB FAM174C AGBL5-AS1 ILK RRP8 TMEM214 TRPT1 CCDC85B TMEM140 NUDT22 UNC45A KIFC1 VPS52 ZBED10P
RPS18 RNF151 FADS1 FIBP SYNGR3 ZCWPW1 RNU7-169P S100A4 S100A3 RN7SKP241 SLC16A3 MEPCE PHF10 AGBL5-IT1 MIR6743 FAM110D DYNLT4 SNORA78 NEURL4 GPS2 PLEKHJ1 CTSB SNHG9 RPS2 BTBD19
PLCB3 AGBL5 ZBTB38 MIR6782 NAGLU KMT5A KCNH2 PRCC PYCR2 RIC8A S100A2 ARHGAP4 HES1 PKNOX1 BET1L NAA10 SF3A2 BCOR LINC02577 RTN4 MRPL24 ABHD5 ZFP36L2 FAM3A FBXL19
RHOBTB3 FBXL19-AS1 HOXB-AS4 SBNO1 MIR8072 S100A5 PLK3 DUSP13B FTH1 SELPLG NR4A2 LINC01890 LSM4 RSPH9 STAT5B SNORA64 MIR5004 ZFAT MIR6789 MVP MIR196A1 CCDC174 PEAK3 ANO10 LINC01126
LINC01413 RNPEPL1 HOXB9 PPP1R3E ATXN7L3 CSF2 TPP1 SNORA10 HOMEZ MAPKAPK3 CBX8 RNU2-23P CISH RNU6-761P HDDC3 LINC01977 BCL2L2 BLOC1S4 PCBP1 ZNF580 ATXN2L P4HB PPP1R27 DUSP28 ZNF581
MIR6088 MIR6741 UBTF MCRIP1 HOXB7 ZNF217 CYREN LINC01888 BCL2L2-PABPN1 ACAP1 TUBB1 MBD6 RENBP BSG SLC6A19 LINC01132 MIR4487 DDIT3 HCN2 HNRNPF FPR3 NRSN2-AS1 GNB1 PHF23 TRIB3
DCTN2 XXYLT1-AS2 ARHGAP26-IT1 LINC00996 MIR4524B ABHD16A HDC PSMD13 MIR4646 MRFAP1L1 EIF5A NRSN2 CSNK2B CIMIP2A MIR636 MFSD11 SPDYC C21orf58 CCDC106 ANKMY1 METTL23 PCNT JMJD6 GPANK1 CASP9
DNAJC16 SIRT3 SIGLEC6 RBM38 KIF5A NFKBIL1 SRSF2 ATP6V1G2 ATP6V1G2-DDX39B FBRS CREB3 EXOSC4 TLN1 RARRES2 MIR616 TBC1D17 LY6G6F NDOR1 TMEM203 MIR1227 CTSZ RN7SL36P ARRDC2 MIR6853 ANTKMT
RNU6-23P MIR6847 SLC39A13 ZNF784 LRRC14 SYF2 RECQL4 ZNF865 NDUFB10 PNKP FAM174B LINC01585 AKT1S1 WDR24 GABARAP LINC00963 LY6G6C TMSB4X DVL2 RNU11 CTSW MIR21 FBXL16 METRN TPRN
ZFP36 DDX39B GPAA1 DDX39B-AS1 SNORD3J CHCHD1 LTBP3 RASIP1 SYVN1 DDAH2 MPIG6B LY6G5B FOSB ACTR1B VAPA LY6G5C C6orf47 IFITM3 FES C2orf92 TLCD3B JMJD8 MLLT6 MIR4530 IBA57-DT
PRR14 FIZ1 SREBF1 IZUMO1 ACY1 ABHD14B POFUT4 S100A6 TUT1 MIR4779 NMT1 IBA57 ABHD14A-ACY1 SNORD84 RNU4-8P IMMT LY6G6E AGRN RN7SL215P C6orf62 PIGZ YWHAG HSD17B1 ZSWIM8 LY6G6D
CTF1 MIR4736 ZNF524 MIR4734 PCBP4 EML3 PEDS1 PEDS1-UBE2V1 LRRC25 FPR1 HS1BP3-IT1 RNA5SP236 ROM1 PAF1 MED29 LRRC24 BCL7C FOSL2 ANKRD13D MIR4721 SGK1 MIR762 ZNF775 STPG3 GJC2
C6orf47-AS1 LINC01635 RPL3L GUK1 ISG15 MTA2 HCFC1-AS1 TAF12-DT ESYT2 SLC33A2 MIR4750 SLC2A1 SLC2A1-DT ARHGDIA LINC00339 TAF12 E2F1 TUFM TEAD3 TSC22D4 SOX12 VIL1 HNRNPL LINC01993 SH2B1
HCFC1 MIR6787 CMTR1 LINC02474 STUB1 MRPL35 C8orf82 PLEKHG2 PNMT HES4 TMEM187 DAND5 GADD45GIP1 LYL1 STPG3-AS1 LINC01273 CXCL3 MATN1 RNU5E-6P CYC1 ARL4A HAGHL NARF CCDC78 ASIC3
EFEMP2 CCDC71L RN7SL39P MIR6751 FLT3LG NECAB3 ZG16 B3GAT3 PIGV SDE2 NELFB IKBKG EMD ABHD14A ELP5 FRMD8 AHNAK TAPBP TEX9 FERMT3 MIR4309 HSPA1B SNORD117 FADS2 NOS3
GMPS RFX7 EHD1 RPL13A GDPD3 EPB41 HSPA1A TCAP TMEM258 SLBP BAG6 RNU6-450P HSPA1L RHBDL1 CTDNEP1 HDGF REPIN1 ERCC1 PLXNA3 ISG20L2 CD84 FEN1 APOM ZNF445 TMEM129
MIR611 RHOT2 BEST4 TACC3 LINC02323 EEF1G MIR7155 CCDC88B CYP27B1 CDK4 MARCHF9 EEF1AKMT3 CYBC1 THUMPD1 METTL25B GPR137 LINC02543 HIVEP1 DCAKD KLF6 PRTFDC1 MIR5010 SAMD8 MIR3202-1 KCTD11
METTL1 UQCRHL CORO1B PFN1 MIR6747 CAPN1 CRTC2 CIC RPL41 ZC3H10 ESYT1 CBX4 MIR6758 EPX CFL1 ENO3 HSF1 RNVU1-34 GPT ECH1 HMGA1 MAF1 NFIX ZC3HAV1 MIR142
U2AF2 DENND4A CLIC1 FLNA EIF3J SEPTIN2 EIF3J-DT SPATA9 POGZ PRDM10 USP6NL BOP1 MSH5 ZFP91 PRDM10-DT ZFP91-CNTF SLC30A5 ORAI3 DYNC2I1 MSH5-SAPCD1 CSF1 PPP2R5C ECPAS RNU1-52P LPXN
SNORD32A SCARNA21B RCSD1 TEX14 ATP5F1E NYAP1 RAD51C PLPPR3 MIR4745 MIR3187 TMUB2 CYTH1 ARID2 MIR6737 ZC3H6 SH3BGRL3 LSM2 FURIN ASB16-AS1 UBE2F RNU6-1077P C19orf67 TXN2 SLC11A1 RNU5D-1
SAMD1 PSMB6 UBE2F-SCLY PTBP1 SNORD33 ZBTB4 SLC35G6 POLR2A PLD2 PTPRCAP TSGA10IP IL15RA HDLBP FUT1 ERF ZBTB12 HEXIM1 HEXIM2 CDC42EP4 RPS6KA4 ARRDC1 ZMYND19 SNORD34 SLC52A2 RPL29
CCNL2 FGF21 MRPL20 RN7SL657P MIR4738 UNK NFATC3 MRPL12 ACTN4 PIH1D1 FAU SLC25A10 UCHL5 RO60 RHOF GRK2 SNORD35A DUSP1 ALDH16A1 COASY MED13L RAN MRPL49 G6PD RNF213
GPR152 CABP4 RNU5E-1 VCL GBA2 ACTL10 CEBPB RPS6KB2-AS1 TBC1D24 HNRNPA2B1 SLC25A45 ATP6V0C RGP1 MIR6835 LINC01089 KCNK7 CATSPERQ CDC16 ADARB1 SIN3A ZBTB22 H3-3B COX20 ZNF3 AZU1
CBX3 COPS6 MIR192 MIR4726 RNF215 CREB3L4 SETD1B RNY4P16 SNHG32 SLC33A1 C2 PRR7-AS1 EHMT2 HOXB8 LEFTY1 SLC39A1 BBLN MHENCR OPLAH SPRED2 MIR194-2 SUPT4H1 SPI1 C1orf232 HNRNPU
GMEB2 RNU5B-1 CEBPB-AS1 RNU6-564P PRR7 RAPGEF3 HSPG2 USP4 MIR6875 SMAD3 MIR6858 ARAP3 TRIP6 SRRT SPN HPCAL1 CDKN2D DUSP10 PABPN1 RPL10 SP1 ZNF513 NTN3 DCP1A UBIAD1
CD22 ZNF213-AS1 SNORD48 ZNF48 MTFP1 TSPOAP1 RAD23A ZP3 CIMAP1A MIR548AR SLC39A3 FBXO46 DENND4B ZNF384 LINC01431 MUS81 LEFTY2 RNU7-186P ITGB3 PARP16 TRMO STING1 PRRG2 LINC00964 CAMK2N2
RNU6-919P SCARNA18B EEF1AKMT4-ECE2 MIR1199 AVPR2 LINC02257 TRIR UNC13D PIP5K1B KRI1 ALG3 ADAR BCL3 SMARCD2 GET3 RNU5E-4P SAE1 EIF2B4 SNX17 SETD1A TMEM156 WBP2 MIR6124 COX5B ANKRD9
ZC3H4 JTB LINC00870 SNHG30 SNORD7 AP2B1 AMDHD2 RNU1-108P PSMA7 SS18L1 ENSA RN7SL494P RPS6KB2 PPP1R15A CCND3 ZNF598 PEX12 PTDSS2 MISP3 NPW PSTK C10orf88 FAM50A TAF8 DDX1
PACS2 SNORA70 TAFAZZIN TPD52L2 VARS1 NFYA SELENOS SLC25A37 RN7SKP175 STMN3 KIAA0513 WDR90 TMEM134 FAM20B RTEL1 PTOV1-AS2 MCCD1 PRKCZ-AS1 WDR97 MEIOSIN SLC25A11 INTS5 NBAS DNASE1L1 GZF1
MIR4645 ASIC4 CXCL2 GMEB1 RAB31 BCKDK KAT8 MATN1-AS1 RNF167 RNU5A-1 LINC01094 CDC42BPG TMEM179B IL33R IL18R1 PIM1 C6orf120 ZNF593 RN7SKP249 TNPO2 ZC3H3 MIR25 RN7SL284P WDR27 MYL11
RUFY3 NFIC MIR93 CPXM2 RRP12 SHARPIN GANAB RN7SL395P FEM1A ATP5MF ATP5MF-PTCD1 PTCD1 ACSF3 WDR18 LINC00184 RN7SL332P PGAM1 ZNF789 ERI1 GSDMD PGP KLF16 TMEM95 MIR106B GATA1
SNORD52 TSFM PIGC NXT1 RNU5F-1 RTEL1-TNFRSF6B C20orf144 KCNC3 TBC1D13 NCAPH2 VDAC2 RNU6-784P CLN8 MIR194-2HG RCCD1 YBEY LINC02086 TBC1D10B LMF2 SLFN14 CMBL SS18L2 MCM3AP LINC01962 RPS11
EGLN3-AS1 SNORD38A WEE1 ICAM2 EIF1B MAPK11 EIF1B-AS1 DDIT4-AS1 ERBB2 PTPN7 RNA5SP245 RNU6-520P LINGO3 RNU4-18P ZC3HC1 CAP1 ZBTB42 ABHD16B LTA GZMM MIR324 PTP4A3 RN7SL66P CDC37 KCTD20
BCL7B PXT1 FCSK GLTPD2 BRICD5 S100P SNORD46 SEC24C KIF2C ZNF213 E4F1 AVPI1 CD55 ORAI2 GSR SMIM29 RNU6ATAC4P MTOR ASH2L NOSIP MIR4519 LINC00886 SNORD55 DHX30 EFNA2
LINC01629 ZSWIM8-AS1 ZNF34 MIR6515 MIR762HG RNU6-416P ZBTB17 ZNHIT2 UTP11 RN7SL470P CHSY1 PRR12 FBXL6 RPS8 B3GALT6 SDF4 SLC38A2 MIR145 YBX2 ZFP41 EPN1 NARF-AS1 MIR6748 BMP10 NFE2
COPZ1 MELTF-AS1 CANT1 HLCS CDCP1 PDE4A RXRB SLC39A7 HSD17B8 MIR219A1 MYLK4 PA2G4 ZNF770 TSPOAP1-AS1 RING1 C9orf78 RNU6-271P UPF3A BMI1 MIR6786 LINC01011 NQO2 ENTPD1-AS1 STK40 YBX1
GPATCH3 SNORD35B NUDC RNU4-47P SF1 AKT1 EGR1 C11orf98 CSKMT SNORA57 UQCC3 ING4 ZNF692 RABEP2 CD19 NFATC2IP TYW2 KLHL5 CERS2 LINC00926 NPPA-AS1 PLIN2 CNOT6 LINC01988 PUF60
CDC34 CDKN2C RNY4P10 CARINH UBXN8 MIR33B CMIP CALR PTPMT1 CELF1 TAF6L NDUFS3 CASS4 FAF1 UBE2I RFX1 DDIT4 FHL3 REXO1 LBHD1 RIPOR3 CSTF1 ZER1 MIR7111 UBA52
REX1BD DLG5 AURKA RN7SL513P ZNF251 KXD1 USP20 SCYL1 MIR6768 SLC17A7 MIR6777 CALML6 DAXX NSD2 ZBTB9 MLX FOXRED2 LINC00677 TNFAIP2 SSNA1 MAPKAPK2 QRICH1 C1orf116 DLG5-AS1 NARF-IT1
RYBP TNF RN7SL219P MIR4754 ANAPC2 RUVBL1-AS1 SERPINB1 TMEM223 PIDD1 LINC00885 SERPINB6 RPLP2 GRIN3B TMEM259 MAPK12 MAMSTR RPS5 CLDN7 DPH7 OR51B4 ZNF672 SH3BP5L SLC37A2 PDF IL3
AP1M2 HTATIP2 RNU6-2 METTL26 MCRIP2 LINC02481 MIR3124 RNU2-37P SNRPA1 PLEKHA4 COMMD3-BMI1 AURKAIP1 NT5C ANXA9 TLCD1 CISD3 EGFL8 MIR6514 DRC1 HABP4 MAP2K5 SCGB1C1 SOS1 ECE2 MORC3
GDI1 WSCD2 MIR4749 SNORA52 HCG25 LINC01485 MLST8 CNPPD1 RN7SL356P PPT2-EGFL8 BEST2 MIR4502 RPS9 COMMD3 MCM9 GSK3A RPL18 RNU6-776P DYNLT2 BRF1 H3C2 PSMC3 ERMARD EPS8L2 TMEM80
LAMTOR1 GUCA1B AP2M1 ACRBP SPHK2 ENPP3 RPL10A ARL8A LPAR5 PMAIP1 TBL2 PPT2 NHSL3 GRHL1 ANAPC15 MED23 RAB13 VMO1 TEDC2 BEST1 KIF13A NEK8 MIR6850 UBXN1 RN7SL363P
H2AC4 KRT10 PRRT1 NAPSA RN7SL186P TULP2 TTL ARID3A RREB1 ARRDC1-AS1 MIR8085 MIR143 FZD5 EHMT1 ACTL9 RNA5SP103 PPM1N PFKFB2 ZKSCAN3 ZFYVE1 B4GALNT4 LINC02868 RPL8 MLPH NPPB
SEMA4B RN7SL346P COL11A2 MIR6890 ATP6V0B THAP7 HNRNPA3 THAP7-AS1 PRKACA MXRA7 NORAD TUSC2 HYAL2 ZNF852 AP4M1 ANO9 C1orf167 COQ4 MIR4444-1 ZNF837 RETREG2 RASSF1-AS1 RN7SL652P TRUB2 SNORD4B
UTP3 MIR6845 RNU6-169P MIR6721 SNORD42A AP4B1 COG8 NIP7 PPP1CA TSC22D2 DCLRE1B PLCD3 PIANP ASF1A TOR1A MLXIP ZNF518A ANKRD65 ZNF487 PAXX NR1H2 NUCB1 KISS1 HDAC6 MCM7
TRANK1 TMEM235 SPAG7 MITF RNU6-97P MIR3189 TRDMT1 SNORD4A CCP110 ZFP36L1 MIR320B1 RN7SL667P SF3A3 RNU6-510P SLC44A2 TLE2 SLC27A5 KRT10-AS1 TRIM7 DDX42 TRAF4 FARSA PPIL1 C6orf89 GPN2
DNM1L H4C2 FOLR3 LSM10 CEMP1 TRIM47 SPMIP3 SCAMP4 ADAT3 DLG4 MCL1 MAPK3 ACBD4 PPIA LINC01348 TMEM273 FAM193B TLE5 NPRL3 THRAP3 L1CAM RNU7-45P MIR3178 SERPINE1 MIR1224
C10orf95-AS1 PLAAT4 MIR6846 ZSCAN31 RNA5SP440 C10orf95 RNU7-103P RN7SL566P RNU6-944P TUBB BCL10 SCO2 ZMIZ1 VKORC1 GDE1 ANKRD17 FAM24A ARMC7 SIGLEC9 B4GALT2 MIR3137 MUC1 RNU6-45P VAMP2 SNORD42B
GMNN TIFAB MSMP SART1 ZCCHC3 RNF225 MIR5692B STX2 RNU5E-10P MIR92B MTX1 PNPLA2 GNB1L BRWD1 NRBP2 SDF2L1 RTL10 HCN3 MKLN1 RN7SL838P NKTR NR0B2 GTF3C2 REN THBS3
PPM1G DPH2 ZMIZ1-AS1 RNA5SP392 LINC-PINT ILF3 UFSP1 SSH3 PNMA6E PTGES3 GMPR MIR150 ILF3-DT CDC42 TMEM138 TIMM10 SLC34A1 WFIKKN1 TMEM91 RAB29 LINC02028 MGAT4B TGFB1 TM7SF2 QARS
CYB561A3 PIP5K1C AP5B1 LTB MIR6864 SEC22C HDAC10 PTOV1-AS1 MRPS10 RN7SL811P MYMX SLC29A1 MDC1 DIRAS1 LEKR1 LINC00467 RNU6-29P SP7 RNU7-140P ATG4D MIR1238 RNU6-988P HBS1L RNU6-850P RPL23A
CHD4 DBP PRDX5 TRMT112 SLC12A9-AS1 MIR6865 CORO1C HIPK1 KISS1R MED15 KLHL22 PGBD2 MIR3146 SLAMF6 ZFTRAF1 COX8A KBTBD4 HIPK1-AS1 SQSTM1 PCSK6-AS1 RNU7-107P
